sodium channel inhibitor activity
Homo sapiens, Harmonizome dataset GO Molecular Function Annotations 2025

Stops, prevents, or reduces the activity of a sodium channel. (Gene Ontology, GO_0019871)

Link: http://amigo.geneontology.org/amigo/term/GO:0019871
Set type: molecular function
Association: gene-molecular function associations from curated gene annotations
Measurement: association by literature curation

Genes (8):
PCSK9, NEDD4, SCN3B, DDI2, NEDD4L, CAMK2D, SCN1B, COMMD1
